Organism: Homo sapiens
Source: Enrichr library Rummagene signatures
Set type: gene sets mined from supplementary tables of open-access papers
Resource: https://rummagene.com/

Labelled down (13):
ADAMTS15, COL27A1, CSF2, CTSE, EPYC, ESM1, IL15, IL18, MDK, PSPN, SEMA5B, SERPINA9, WFIKKN2

Gene list: PMC9301135-DataSheet1.xlsx-down Matrisome Genes TF pert-Unnamed 4
Study: PMC9301135
